Organism: Homo sapiens
Source: ChEA3 tissue library, innate immunity
Content: genes co-expressed with the factor in samples of this tissue

Co-expressed genes (300):
MTRNR2L2 UGT8 ZNF345 OMA1 RGR A1CF TM4SF20 UGT2A1 XX-CR54.1 IL33R HTR1D ZNF578 QRSL1 TCP11L2 RP11-624J6.2 AC093162.5 VPS36 DNAH6 PRORSD1P TRAPPC2 ZNF630 TPRXL RAX2 INIP CEP44
PSMD10P2 C20orf144 MKRN9P RP4-800G7.2 GREB1 SLC52A3 RP11-64D22.1 KCNJ14 DRC3 PTGES3L AC008686.1 CLK4 EHMT1 MAGIX ACADL TAS2R30 C6orf141 MGME1 IQANK1 LINC02898 FOXL2NB ZMYM5 TECRL SLC60A2 RP5-961K14.2
MRLN IARS2P1 ALG11 BTN3A1 PYHIN1 OR7D2 RP3-499B10.3 RHBDD1 FAM74A4 BSND DDHD1 TTC39C DLEU1 CTD-2206N4.4 SENP8 ZNF500 RP11-586D19.1 LGSN CPSF6 NEMP2 SLC28A2 GDPD4 NXNL2 SEPTIN7P1 RP11-564A8.4
OR51E2 ZNF780A DDX50P1 DEDD MCHR2 NFX1 PPIL2 IGHD GTPBP3 EPS15P1 ZNF430 CEP164P1 CYP4F3 RASSF6 ZNF134 ZNF273 AL354828.1 ZNF572 ZFP42 ZNF594 CKLF-CMTM1 KIAA2012 DMC1 SPPL2B INTS7
LDHAL6CP CPN2 SPTB CDCA7L PPIL3 TMPRSS2 ART3 NOC2LP1 LHFPL5 R3HDML MTRF1 TRAPPC3L BEND2 MEIOC CWF19L2 ANGPTL3 HYKK ZNF559 RP11-403I13.4 METTL15 PARGP1 HNRNPA3P11 SDHAF3 PHOSPHO2 L3MBTL2
LINC02210 BTN3A2 TADA1 RPL13AP6 TMEM243 STAP1 GNGT1 POLR2M PUS7L MTPAP LRRD1 GADL1 TMPRSS15 RPS3AP34 FAM30B MAGEB10 PCDHB13 HSPB9 SRP72P2 BCL2L15 TPTE MTND4P30 AP004289.1 DSG4 LYRM7
ZNF669 SIGLECL1 EPPK1 AL596220.1 DOK7 PGAM1P7 EIF2S3 NHP2P1 RP11-697E2.7 DCDC2B RBFOX3 TMPRSS11GP DNM1P46 RP11-390P2.2 RBMY2FP DNAJC19P5 PKD1L2 ZNF396 SMCO1 DEFB122 KRTAP5-11 NPAP1 OR7E111P FOXD4L4 TCP11
AC008072.1 PRND KRT35 ZNF790 ISCA1P2 PABPC1P11 UFL1 GRAMD4P7 SPATA31D4 TTC16 SLC9B1P4 RP11-404K5.2 SPATA31D1 ZNF490 RBMY2BP FREM3 RPS4XP5 RPUSD2 CATSPERT RP11-536C10.20 AMY2A COPS5P1 LDHAL6EP RPL7P56 NOC2LP2
CTB-25J19.1 AC105342.1 GDA VPS13D RDH16 RP11-54I5.1 AC016561.1 RSL24D1P11 RP11-1079K10.1 RP11-440D17.6 RP11-216M21.4 FAM86EP AC006366.3 KRTAP9-1 GOLGA6L7 FARP2 GRXCR1 OR2K2 STN1 RP1-151B14.9 RBMY2AP RBMY2CP RBMY2DP RP6-22P16.1 ELOBP4
MAS1LP1 CTD-2026G22.1 SAR1AP3 CH17-13I23.1 CH507-210P18.3 MTCO1P17 DPRX MTATP6P27 BANK1 AL365202.1 FRG2KP CILP BFSP2 ZNF451 RP11-266L9.6 CNTNAP3P5 RP11-849H4.2 FUT1 RP11-1109M24.13 CFL1P6 RPL12P42 TCF3P1 PATE2 SCML2P2 ADIPOQ
RP11-308D16.2 SLC33A1 KCTD18 RP11-294C11.2 CTC-448F2.6 AP3M1 ATP12A CHCHD2P9 BEND4 DMKN COX18 ANKRD18CP MTF2 RP11-617J18.1 CRBN FRG2C CLEC3A DGCR5 DNAJA1P5 IL9RP3 SMIM11B RTP1 ALG1L6P TIMM23B OTOGL
POLB TMEM209 PYROXD1 RP1-261D10.1 RP11-467J12.2 ZNF788P NPAP1P2 UNC13C MRPS17P1 PTPRQ CTB-159G17.4 ST8SIA5 SLC5A11 RP11-749H20.3 RP11-766F14.2 RP11-23J9.6 RP11-694O4.1 TRMT10B RP11-532L16.1 ZNF460 SLC35D4 ZNF383 MALL TESMIN FAM110C

Transcription factor: DR1 (down-regulator of transcription 1)
